# MP_ABNORMAL_AUDITORY_BRAINSTEM_RESPONSE_WAVE_PEAK_LATENCY

Organism: Mus musculus
Source: MSigDB 2026.2.Mm, Mammalian Phenotype Ontology

anomaly in the time from onset of the stimulus to the highest value (peak) of an individual wave

Members (13):
Dmd Cldn11 Slc7a8 Col11a1 Dnm1 Clrn1 Sptbn4 Pjvk Igf1 Csf1 Abhd12 Wbp2 Cplx1

Exact source: MP:0014739
